Organism: Homo sapiens
Source: Harmonizome dataset GO Molecular Function Annotations 2015
Set type: molecular function

Genes (2040):
PIP5K1C, MAPK4, POLR2L, LRRK1, SMYD5, CHFR, PIM3, POLQ, ABL1, MFNG, FUT7, GAL3ST4, ALAS1, NANS, PRKAG1, KCNH8, F13A1, CXXC1, FBXL6, PBK, RNF187, STKLD1, PIGF, STK17B, SEPHS1,
ALPK3, ALG1L1P, DDOST, CUL3, ANKK1, EP300, TENT2, HNMT, TFB2M, GNPAT, PAPOLG, WDR82, NIM1K, B3GNT3, CHST9, MAPK6, GCK, ST6GALNAC3, NSUN3, SUGCT, HUNK, GGACT, FASTKD2, PLOD3, FGFR3,
B3GAT2, PDHX, RNF146, DPH5, PDSS2, TSSK2, NEK1, CERS1, MAP3K4, SOX9, CDKL4, DGKE, PIGH, POLR1E, RRP8, PIGO, UBE2S, SEPHS2, HIPK3, QTMAN, ELOVL7, SKP1, RFWD3, BUD23, MUL1,
LIMK1, CHPF2, TRIM11, MKNK2, UGT2B7, TADA3, ZDHHC21, ALG12, RFFL, ZDHHC17, MINK1, GK, TOPORS, MTPAP, GLT6D1, NLRC4, ALG6, DIMT1, NADK, STK40, LIPT1, SULT4A1, CHURC1-FNTB, RNF43, EPHA2,
TYK2, CDK12, TRMT1, TAF1, SIRT5, ALDH18A1, ATR, ADCK2, EEF1AKMT1, PLA2G15, PNPLA3, CHST14, ACVR1B, MAP3K6, AADAT, RNGTT, POFUT2, EPHA1, TEK, SETMAR, B3GLCT, PKN3, MARK1, GALNT6, STK33,
CMPK1, CCNB1, LIAS, USP14, TIPARP, CDK3, PLK3, UBE2I, GART, GGT5, POLD4, ZDHHC24, FBXO10, GGT6, MPST, FASTK, MAP3K21, LCK, GCNT4, MAP2K7, ULK4, POLD2, EGFR, DYRK1B, ULK1,
IPPK, ZDHHC1, A4GALT, ZDHHC13, MLKL, WNK1, STK16, GALT, ZDHHC2, SPEG, TRAF5, PARP6, PJA1, ST6GALNAC2, GALNT1, RBBP6, CHKA, CERS3, RNF125, TALDO1, MGST2, MAPK11, NOL9, MGRN1, SCYL2,
NPR2, TYRO3, DLG2, NSMCE1, DLG4, ACVRL1, HAS2, SULT2B1, TRIM33, MAPK14, NSD3, IRF4, PRKD3, AGK, STK36, PDK3, TGFBR2, SULT1A2, CDC42BPA, EFEMP1, TIE1, RNF126, SETD3, YKT6, ST6GAL2,
ELOVL1, STK35, UGT1A7, MED21, TYW3, NAA60, MAPK7, EPC1, WWP2, TADA1, CDK6, A3GALT2, FBXO3, MYCBP2, HEMK2, MED24, ZC3HAV1, RPAP1, UBE2G2, DAPK2, FBXW8, TRIT1, BCOR, FBXO24, POLR1G,
PDGFRA, POLR2K, UBE2L3, ECE2, DCLK1, NCOA2, URM1, MGAT3, UBE2U, RPS6KA2, PI4KA, RNF213, PAFAH1B2, PI4K2A, B4GALNT4, WDR4, UBOX5, AKT2, AWAT1, FANCF, EPHB6, METTL6, POLR2B, PRIM2, AGPAT4,
JAK1, ERBB2, GRK4, AGL, ETNPPL, HADHA, GGTLC1, CHST10, UGT1A10, HCK, RPS6KA3, MAP2K2, RNF128, RET, UCKL1, RNF7, FAM86B2, KSR1, CHST6, UGGT1, SRC, GAL3ST2, GSTA2, NFS1, BCAT2,
MGAT2, CERKL, RNF10, MARK3, FUT3, CCL3, IP6K2, WNK4, BIRC6, TPST1, STK38L, TRAIP, PRKX, TMT1B, METTL14, UBE3B, AURKA, GSTK1, RNF4, MAP3K3, ESCO2, WHR1, DGKZ, TSSK6, SRMS,
PIK3R2, DSTYK, ILF2, NAA11, CSK, NTMT1, PKM, ANAPC4, NTRK1, RNF103, CBLC, MAP2K5, EPHA4, NCOA3, FBXW2, SULT1A1, B4GALNT1, PCGF2, UGT3A1, CNTLN, SETD1A, CTU2, RP2, TRIP12, SGMS1,
B4GALT4, NME3, STK32B, GUCY2C, ASB4, AWAT2, MAT2A, GAMT, IRAK2, GGT7, HERC5, PAK6, RNF111, PPIL2, IGF1R, CARD11, UBE2D2, SPTSSB, KCNH1, GSTT1, SAMD8, PRKCI, MAST1, HIPK4, RABGGTB,
BFAR, PANK3, FBXL14, CHAC2, ST6GALNAC6, POMGNT1, TRIM9, TSPAN17, NEK9, TRAF4, SHPK, SLK, THUMPD2, MARCHF8, METTL21C, MAP3K11, PELI3, SMURF2, UBE2D3, C1GALT1C1, DLST, PINK1, CCNH, MAPK13, GYG1,
KLHL13, MNAT1, ACAA2, DAPK3, ABL2, TEC, UST, ALG8, TRMT5, PTK7, RC3H2, CHSY1, ST3GAL5, RNMT, ALG10B, BHMT2, KSR2, LPCAT3, RPS6KB1, MGST3, HHAT, PRMT5, MAST4, UGT2B4, NRBP2,
UBE2K, TEP1, PRKACB, XXYLT1, DKC1, OAS1, GUCY2F, DNMT3A, CSKMT, NMNAT2, PTAR1, PLAAT5, BRSK2, HMBS, ILK, MARCHF2, CLK3, FUT1, GLYAT, PRMT1, COQ5, TNK1, SRPK3, CAB39, QTGAL,
ST8SIA1, PRKD2, GSTA5, RNF149, PTK6, EPHA3, COLGALT1, POLRMT, PKN1, CDKL5, EXTL2, MAPK12, SYVN1, FNTA, ITPKB, UBE2E1, PIGB, SMURF1, ART3, NAA10, UGT2B10, CAMKK1, NDUFAF5, PLAAT2, CDK17,
LARGE1, MEPCE, NT5C3A, GCNT2, BIRC5, OSGEP, BAAT, FEM1A, FASTKD3, PDPK1, HAT1, GSTM5, MMAB, FTSJ1, ZDHHC9, NMT1, TRMT2A, TAT, PARP11, FBXL2, HKDC1, CNOT4, POLR2A, SEPSECS, EED,
ATIC, POFUT4, AGPAT5, PIGA, CKM, TRMT10C, NLK, MAPKAPK5, NEXN, NAT8B, ST8SIA3, TNK2, NMNAT3, STK3, UBE2J2, KMT5A, HLTF, HENMT1, PIP4K2A, SULT1B1, KANSL3, HYKK, CDK2, SNX15, FUT8,
ABHD5, PRKCG, CROT, UBE2D1, PIAS3, PANK1, PFKFB3, TRIB2, PIK3CD, UBE2E3, CAMK1G, ABAT, PIGZ, UGT2A3, DNPH1, XIAP, CDS1, GK2, IDNK, ASH1L, LCAT, CD38, KAT5, POLR1C, PDGFRB,
PRKD1, SULT1C3, NOP2, ALG3, PDZRN3, PRKAG3, NTRK2, KAT2A, B4GALT5, TKFC, ST8SIA4, SRCAP, CCND3, PHKA2, PRPS1, IKBKE, NEK5, POLB, AKTIP, ALG10, JAK2, POLH, B3GNT2, TNFAIP1, ST6GAL1,
PRDM2, TAF5L, KAT6B, PRIMPOL, LMTK1, MPP2, DOT1L, TRMT10B, RBX1, UBE3A, ALG5, PIAS2, CAMK2B, GALNT2, PIGC, TGM7, METTL25B, AK8, UBE2Q2, CHST1, RNF6, HS3ST1, MAP3K9, CIT, NAGK,
PIGN, FGR, DPH2, CERT1, UBE2R2, FASTKD4, BST1, ALDH1L1, UGT8, MTOR, ZDHHC12, EPHB2, CDK14, STK31, TGM3, CSNK2A1, TBCK, RNF220, MED20, BRSK1, POLA1, POLR2M, CDIPT, CHST13, GAL3ST1,
DGAT1, DAPK1, MAPK10, METTL16, POLR3G, MRM1, ERCC2, WDFY3, CDK20, UGP2, BUB1, NEDD4L, STK25, NTMT2, UBE2A, UBE2W, XYLT1, MCAT, PAK1, IKBKB, FLAD1, MYLK4, B3GALT1, ERN2, GPAT2,
TRPM7, GRK2, RNF167, CGAS, VHL, CDK5R1, ARIH2, FAM20B, PXK, B3GNT5, HACE1, GALNT16, PIAS1, CSNK1D, RAG1, ST3GAL4, TJP2, TENT4B, PRDM1, UBE3C, MERTK, CDC23, PGS1, B3GNT7, RNF31,
LTC4S, SBK1, TGM2, UMPS, PRDM12, EXT1, PCYT1B, AMFR, SIRT1, CMPK2, RNF130, LTK, MYLK2, PHKB, DGAT2, GNPTAB, GALNT5, MARCHF6, TAOK1, NAT9, TRIM68, POLR3GL, N4BP2, TKTL1, PRDM15,
RCHY1, TKTL2, FTCD, MMD, GCNT7, PKMYT1, DOLK, METTL15, CAD, TRIM17, EXT2, OASL, GALNT13, RNF208, TRIM69, PRMT6, KAT2B, PAFAH1B3, AK7, HGSNAT, KAT7, GALNT14, NEK4, EFNB3, BIRC7,
FKTN, DPY19L3, MIB2, STUB1, PKLR, NDUFAF6, MAP3K5, GDPGP1, EFNA4, PRDM8, GPT2, NMT2, FBXL3, AXL, DPM1, FBXO9, LYN, HECTD3, CAMK1, FBXO6, ADCK1, PI4KB, MAST3, CMTR1, ZAP70,
PIK3C2A, EEF2KMT, RIOK1, NEK11, ABO, B3GALT5, PRKCQ, RNF168, TRIM28, WDSUB1, MBOAT4, FBXO11, PRKCE, NAPRT, RABGGTA, RPS6KA1, PTK2B, NPRL2, PARP9, UGT2B15, CPT1A, OCLN, BMP2K, METTL1, PIGG,
RNASEL, METTL17, MAP3K2, TYMP, COQ3, XYLT2, POLD1, RNF8, CPT2, STK10, COQ2, HUWE1, POMT1, UGGT2, EIF2AK4, DAD1, HAS3, GTF2H1, EEF1AKMT3, HERC3, UBE4B, GUK1, PCMTD2, GNPTG, LTN1,
DTYMK, NME9, FAM86C1P, ZDHHC20, ALPK2, ASMT, OBSCN, GTF2H4, PIK3C2B, SETD6, DGKI, OAS3, SGK2, DDR2, KALRN, NEK10, CDK1, SOAT1, HECTD2, PGK1, CMTR2, KYAT3, DDB2, PDSS1, CHST5,
CDC7, HIPK1, WWP1, BTK, LARGE2, PLK5, RIPK1, PRPS1L1, SULT6B1, COQ8B, PORCN, CAMK1D, KMT2B, GOT1, NMRK2, BAZ1B, STT3B, DCK, WDR5, MYBBP1A, PIGQ, ULK2, AGPAT3, BRAF, KCTD10,
MAP2K4, FGFR1, OSTC, ARIH1, PRKN, AK1, TLK2, DHDDS, CAMKMT, PRKCH, ACAD10, UBE2G1, UBE2NL, STK38, RC3H1, RNF40, NAA80, GGT1, PRMT7, EPB42, NEURL1, AGPS, CCND1, MYO3A, PRKCZ,
RNF139, CSNK1A1, UPP2, MOGAT2, FBXO4, PIP4K2C, SUCLG1, FUT9, PAK4, TGM5, UGT1A3, LCMT1, KCNH3, UBR4, POMGNT2, NEK2, CBX8, PSTK, RNF175, TRMT61A, MYO3B, CSNK1A1L, MAPK1, CHPF, CHSY3,
TRMU, DGKH, BARD1, ELP3, PRAG1, EIF2AK3, RNF141, ZDHHC4, NAIP, ALAS2, MATK, B4GALNT3, PGM2L1, MAPK8, CDK11A, TAOK2, BLK, GSTO1, PAN3, REV3L, WDR81, SETD2, MCM3AP, FASTKD5, PRIM1,
PHKG2, HECW1, HS3ST3A1, STK39, CDK8, FICD, ST8SIA2, RPS6KA4, SIAH2, ELOVL4, RING1, WNK3, CAMK2A, GLYATL2, ALG11, PRP4K, TBK1, PDK2, CHKB, SMYD3, LNX1, GYG2, CILK1, NAT2, FRK,
LIPT2, ZFP91, PRMT8, EHMT2, BCR, MAPKAPK3, ART5, HASPIN, ACLY, NADK2, MAT1A, FLT3, MGAT5B, TGM1, PRMT2, TENT4A, PIAS4, TAOK3, CSNK1G3, SRPK1, PIP5K1B, GGTLC2, TAF5, KANSL2, SULT1C2,
HSPB8, NUS1, B3GALNT1, FBXO40, GCAT, SMYD1, FBXW11, DLAT, ZDHHC5, GSTA3, STK11, GRK7, FUT6, TWF1, CPT1C, TRPT1, METTL4, NTRK3, CSGALNACT2, COASY, ST6GALNAC5, TRIM24, TGFB2, PIK3R4, MPP3,
PCYT1A, NDUFAF7, PHKA1, PRKAG2, CSF1R, MCRS1, NAA30, CSNK2A3, SHMT1, METTL21A, CDYL, POLR2H, TRRAP, ARRB1, OGT, PRMT9, ELOVL6, PSKH1, UGT1A1, TNFAIP3, TRIM2, PRDM6, EPHA8, DNMT1, ACSM4,
MAP3K13, PIGW, UBR2, PRKCA, LATS2, DIPK1C, PARP4, BIRC8, EPHA10, PNCK, GSTO2, LRRK2, HS6ST1, CEPT1, WEE2, TTBK2, HS6ST3, PRKAA2, B3GALNT2, NSUN5, AKT1, RNF135, DPY19L2, GLT8D2, CHML,
RNF34, TMEM68, MRM2, NAA50, STRADB, FGFRL1, ZDHHC15, C1GALT1, OXSR1, PARP2, NME8, MRM3, PAPSS1, PNP, PRKAA1, KANSL1, PRDM7, GK5, UBE2H, UBA7, SHC1, NAT10, DYRK3, GPAT4, ALG13,
XYLB, PIK3CG, TRIB3, CLK2, ZDHHC6, TRIM71, PRTFDC1, SUMO1, SUV39H1, RPN1, NEXMIF, POLM, INSR, LRGUK, UBE2L6, PYGL, NPTN, POLR2D, GPAT3, SIRT6, GRK3, PRPF19, TPST2, FGGY, NAMPT,
CHST3, MTR, UBE2N, PPIP5K2, PARP8, PYGB, UHRF2, MAP4K5, NNMT, PPP4C, CDC42BPB, PDZD4, CDKAL1, UHMK1, DGAT2L6, TAMM41, SPHK2, GOT2, GLYATL1, PDZRN4, MARCHF1, TUT1, B3GNT4, POLG, AKT3,
GUCY2D, SETD7, NME4, HERC2, CDK10, KCNH5, UCK1, NME6, ACVR1C, TRIM36, MIB1, MET, RNF182, MEN1, DYRK4, ATF2, TRMT9B, PDIK1L, DCLK3, NRK, SBK3, KLHL9, NDST3, CHST7, ASH2L,
PRDM5, ICMT, ATG3, CTU1, RNF121, LPCAT1, CHST2, TUT4, AGPAT1, SAT1, PKN2, UGT2B17, RFK, SGMS2, ETNK1, RPS6KC1, GALNT12, PAK5, MAGI3, DNTT, POLG2, PIP5K1A, TRIM37, TRIM32, PANK2,
PIGV, UBE4A, ERBB4, MKRN1, STK17A, HS3ST4, SELENOI, YES1, POLL, NEK6, MAP3K10, LPGAT1, NAA40, G6PC1, CBL, B4GALT7, QTRT2, PELI1, CTDP1, SIRT4, VCPKMT, TKT, ELOVL5, JAK3, BMPR1A,
LIMK2, MKNK1, RNF14, GALNT9, SGK1, TRMT10A, GALNT3, ZDHHC18, DBT, GTF2H3, NDST4, NCOA1, MAPK9, TARBP1, PCMT1, MPP1, ST6GALNAC1, CLK1, GTF3C4, EZH2, DPAGT1, FYN, AGXT, GCNT3, POLA2,
UAP1L1, OAS2, POLR2E, CHST12, SPHK1, PRPSAP2, MAPK15, GMPPB, GSTM2, ALG2, SOAT2, ST3GAL3, SMG1, POLR3B, OXCT2, SMYD2, POLR2C, GATM, ADCK5, KLHL42, STK24, FBXO25, RNF13, SHMT2, PRKACG,
GPT, ATP23, POLK, ZDHHC16, DGKG, CHPT1, TAF10, FBL, CDC34, EPHA5, B3GALT2, B4GALNT2, MYLIP, AASDHPPT, IP6K3, SBK2, TTC3, ROCK1, PRMT3, PARP15, RNF152, POLR3F, RNF5, AK3, MVK,
MAP4K4, NAT8, PAPOLA, SUPT3H, BMPR1B, RPS6KA5, ST3GAL1, CERS5, HIPK2, FANCL, CHST4, UBE2V2, PIKFYVE, RPS6KB2, ETNK2, SHPRH, POLR2G, RLIM, B3GNT6, HS3ST5, BMPR2, CBLL1, COMTD1, NRP2, EOGT,
CDK13, UBR5, TTBK1, GALNTL5, MGAT1, HPGDS, KNDC1, GLT1D1, MOCOS, TEX14, GSTP1, LMTK3, KCTD13, CCL8, CCNK, HS2ST1, CDKL1, UFC1, PAK2, ROCK2, GFPT1, B3GNT8, GSK3B, GRK1, UBR1,
MARK4, CHAC1, HK2, ASPNAT, TESK1, SPTLC2, EPHB1, PDK4, MAP2K1, AKAP13, SAT2, ST3GAL2, GNMT, ACAD11, CDK11B, WEE1, SUMO3, IRAK3, PSKH2, SIK3, EIF2B3, PHF20, ACVR1, DGUOK, B4GALT2,
CRLS1, MARK2, NMNAT1, ST8SIA5, TPMT, CERK, EHMT1, FASN, POLR3H, MAPK3, B3GALT4, BCKDK, PGK2, NUAK2, PFKFB4, POGLUT1, CDK4, HERC1, OTC, AGXT2, CIITA, POLR1F, TRIM56, TERT, AGPAT2,
CCNE1, PIK3R6, POLR3A, STK4, GALNTL6, POLR3D, FAM20C, CLK4, MOK, GLYATL3, SDF2, KMT2A, SMYD4, PIGM, TRMT1L, CDK18, LATS1, ST8SIA6, ADK, TK1, EDF1, GFPT2, CSNK1G2, GSTM3, AMT,
RNF115, SULT2A1, MGAT4B, ULK3, VRK3, UGT1A6, BCDIN3D, KMT2E, NT5C2, KMT5B, MGAT4A, KIT, ARAF, POLR1D, NAT14, TNKS2, DTX3L, METTL3, TAF9, BHMT, LTBP4, CCL5, TYMS, RPN2, ZER1,
KCNH4, PNPT1, RFNG, ART4, QPCTL, CERS2, PEAK1, KMT2D, BRAP, PRDM14, CAMKK2, TRIM5, GBE1, GALNT15, NAGS, HMGCS1, SQSTM1, CHRAC1, UGT1A4, HK3, UBE2C, NSUN4, COQ8A, ELOVL2, MBOAT1,
SAMTOR, SIRT2, REV1, UFL1, CDC42BPG, GALK2, SUZ12, PRKG1, PARP3, SYK, AK9, NAA15, GAL3ST3, LMO7, CDK15, CSNK2A2, DPY19L1, PCMTD1, BRCA1, FBXO7, TMT1A, PIK3CB, LMTK2, TRIM63, ANAPC11,
ING3, CDK7, AK5, CKB, MGAT4D, GOT1L1, NSD1, ROS1, STK32A, MALT1, PHKG1, ALG1L2, CASK, FBXO21, EFNA3, PRKCB, SETD4, EZH1, UBE2B, ERN1, HECW2, ERCC8, UGT1A5, RAF1, CLOCK,
CERS4, RBKS, TRDMT1, FES, SPTLC1, PLK4, HK1, TRIO, EIF2AK2, PDXK, ART1, DTL, DYRK2, TRMT11, B3GAT1, PASK, POLE, LRTOMT, UHRF1, ALDH1L2, DYRK1A, HPRT1, SUPT7L, PARP14, MAK,
FLT4, EXTL1, DLG1, FBXL15, OSGEPL1, KLHL20, KMT2C, RNF151, ATAT1, PFKL, PIM1, RBCK1, STRADA, GSK3A, CRPPA, TTK, HMGCS2, HERC4, MAP2K3, MOS, ACVR2A, TRIM27, POLR2J, CSGALNACT1, POLR1H,
RNF20, HS3ST3B1, CHUK, FUT2, DGKK, MUSK, HERC6, PLK1, FCSK, TXK, COMT, ALKBH8, A4GNT, THUMPD3, SULT1C4, METTL13, STYK1, PGGT1B, PTDSS1, HYAL1, DNMT3B, POLR3C, TGM4, ITPK1, WSCD1,
ELOVL3, WNK2, PANK4, POLI, MAP3K8, ZDHHC11B, FUT5, FBXO2, MGAT5, CDK19, NRP1, PTK2, ZDHHC8, PIK3R3, POMK, ROR1, TRIB1, TRMT61B, GALNT8, FGFR4, ASB2, POLE4, MOCS2, QPRT, NEK7,
SAP130, DCAF1, UGCG, MAP3K20, MARCHF5, RBBP5, ADPGK, MBOAT2, UBE2Z, UGT3A2, DPM2, DSEL, FBXO30, ZSWIM2, B4GALT6, BCAT1, PLK2, CLP1, EPHB4, ERBB3, TRAF7, PIM2, AK6, LCLAT1, IP6K1,
RNF217, METTL18, TAF1L, UBE2E2, MYLK3, HMGXB3, NDUFA10, KCNH2, ZDHHC14, PRDM9, VRK2, NAT1, TYW2, CERS6, FUT4, GSTM4, NEDD4, ITPKA, GALNT10, PFKM, AAK1, USP22, ASMTL, ALG1, COX10,
KAT8, GXYLT2, GPHN, MTFMT, DHPS, TESK2, DLG3, MAP3K1, POLR2I, SCP2, RNF144B, TSSK4, EPHA6, RNF2, PPAT, MAST2, DZIP3, MTAP, UBE2J1, TGFBR1, TNKS, EIF2AK1, IRAK4, FASTKD1, COLGALT2,
MBOAT7, MAP2K6, NAA20, CASS4, PRDM13, METTL22, CPT1B, MAP4K2, DPY19L4, SETDB1, RNF180, IRAK1, FGFR2, GALK1, PFKFB1, NEK8, APRT, FKRP, CKMT2, EPHA7, CMAS, PTGES3, RNF11, SIRT3, DGKA,
NRBP1, TADA2A, NDST2, GXYLT1, GCNT1, FN3KRP, TUT7, UBL4A, MAP4K3, MGMT, TUSC3, PIP4K2B, NME1, AMHR2, DPM3, DCAKD, METTL2A, PIK3C3, PARP12, HS6ST2, MGST1, CSNK1G1, ETFBKMT, OLAH, SIAH1,
CLIC2, NSMCE2, PAPOLB, SIK2, CCDC126, TFB1M, CDK5RAP1, CRAT, CEP43, NUAK1, ZDHHC22, POLE3, CHST11, CARM1, METTL5, DCLK2, HECTD1, METTL24, PRKG2, TRPM6, GSTM1, FBXL5, ITPKC, PNKP, UCK2,
MARCHF4, POFUT3, DCX, MOGAT1, FLT1, BIRC3, BAZ1A, PRKDC, RIOK3, INMT, TLCD3B, CHM, FPGT, GALNT17, CAMKV, EEF1AKMT2, NPR1, DGKD, PNMT, G2E3, CAMK2D, LTBP1, RNF181, TGFBR3, UAP1,
GRK6, PARP1, PIK3CA, TRMT13, ITCH, RYK, AREL1, RNF41, UBE2F, PMVK, MAP3K12, B3GAT3, ACAA1, ROR2, OXSM, GBGT1, NSD2, CREBBP, NME7, UBE2D4, PI4K2B, LRAT, FN3K, DDR1, FDFT1,
ITK, MMD2, GALNT11, UBA1, SMARCE1, KAT14, BRCA2, SCYL3, ZDHHC7, CS, GNE, STT3A, AS3MT, ZNRF1, TNIK, POLR2F, PKDCC, PDK1, FDPS, PPIP5K1, CHST8, UBE2M, TRIM23, GYS2, COP1,
KYAT1, TK2, NDST1, TLK1, RNF38, PFKP, SRM, ATE1, CHEK1, CPNE3, ZNRF3, UGT1A8, LCMT2, GYS1, IGF2R, PSAT1, THAP9, TSSK1B, ACAT1, GPAM, PAPSS2, RNF25, PRKCD, POLE2, TRAF2,
B3GNT1, CLASP2, BTRC, NAT16, HCFC1, MAP3K7, OGA, BIRC2, UGT2B11, TRMT44, STK32C, PRKAB2, SNRK, QTRT1, UBE2QL1, RIPK3, TP53RK, FER, PDGFRL, TRAF3, HS3ST2, TRIM62, FTSJ3, SUV39H2, POLR3K,
METTL23, NME5, GMPPA, B3GALT6, TRMT112, MAP3K19, PHYKPL, ST3GAL6, GLT8D1, MAPKAPK2, UBE2O, GRK5, POLN, SETD1B, MOGAT3, TPK1, MGAT4C, SETDB2, GSTA1, TTN, KDR, AANAT, CRIM1, CDKN1A, ALK,
PEMT, GNPNAT1, SKP2, PJA2, GALNT18, FAM86B1, CDKL3, CDK16, LFNG, TRNT1, DMPK, RELN, INSRR, TRMT2B, RIOK2, NEK3, LALBA, ZDHHC19, OAT, B3GNT9, AVP, CAMK2G, VRK1, CBLB, ALPK1,
ATM, MYLK, CHST15, KLHL21, PIP5KL1, SPTSSA, KAT6A, PYGM, LPCAT4, PIGP, HAS1, HMGA2, NAA16, POFUT1, TRIM21, ZDHHC3, CDKL2, POC1B-GALNT4, FBXL7, SATL1, POMT2, CDK9, EMG1, PRKAB1, UBIAD1,
ZCCHC4, TRAF6, ESCO1, GAK, UBR3, SPTLC3, MDM2, ZDHHC11, MOCS3, CRCP, UGT2B28, FBXL21P, MAP3K14, GCSH, PTDSS2, CDK5, IBA57, TAFAZZIN, RABGEF1, NMRK1, CSNK2B, BUB1B, ELP4, RPS6KA6, QPCT,
SCYL1, GGCT, PCYT2, ZDHHC23, ATG10, ZNRF2, LRSAM1, TSSK3, FBXO22, PRPSAP1, SCLY, POLD3, TGM6, RPS6KL1, AURKC, GSTZ1, PAX6, ERCC3, TGS1, OXCT1, SMS, BMX, MELK, CDS2, UPP1,
GSTA4, NHLRC1, IPMK, NSUN2, EXTL3, SETD9, PRDM4, DGKQ, DGKB, SPOUT1, B4GALT3, FEM1B, PRPS2, EPHB3, B4GALT1, CHAT, ALG9, THG1L, SULT1E1, UGT1A9, TRIM3, POLR1B, ALOX5AP, KHK, PARP10,
METTL2B, METTL25, PIK3C2G, CHEK2, STK26, CCL2, TST, ST6GALNAC4, PRKACA, TRIM13, HACL2, TAF6L, UBE2T, PRDM11, PAK3, GGPS1, HEMK1, POLR1A, ACVR2B, MAP4K1, MAP3K15, AURKB, NSUN6, LPCAT2, PRDM10,
AK2, SRPK2, GAPDH, ACAT2, RIPK2, GLYCTK, CAMK4, PFKFB2, HADHB, NEURL3, PARP16, KMT5C, MASTL, GALNT7, MST1R

Set: transferase activity
Catalysis of the transfer of a group, e.g. a methyl group, glycosyl group, acyl group, phosphorus-containing, or other groups, from one compound (generally regarded as the donor) to another compound (generally regarded as the acceptor). Transferase is the systematic name for any enzyme of EC class 2. (Gene Ontology, GO_0016740)
Link: http://amigo.geneontology.org/amigo/term/GO:0016740
